non-membrane spanning protein tyrosine kinase activity (GO:0004715)
Rattus norvegicus, miEAA, GO Annotations indirect mature

microRNAs (2):
- rno-miR-187-3p
- rno-miR-542-3p
